Term: stomach cancer
Species: Homo sapiens
Database: DISEASES (Jensen lab), knowledge channel; confidence from 1 to 5
Description: A gastrointestinal system cancer that is located in the stomach.
Identifier: DOID:10534
Synonyms: cancer of stomach; gastric cancer; gastric cancers; stomach cancers
Parent terms: is a gastrointestinal system cancer; is a Stomach Neoplasms
Child terms with annotated genes: diffuse gastric cancer (2)

Genes annotated directly (2):
- CTNNA1 (catenin alpha 1): confidence 5, MedlinePlus
- CDH1 (cadherin 1): confidence 5, MedlinePlus
